Organism: Candida dubliniensis CD36
Source: Gene Ontology annotations
Aspect: molecular function
Evidence codes: IEA electronic annotation

Genes annotated directly (1):
- DDI1 (Ddi1p): enables, IEA

GO term: K48-linked polyubiquitin modification-dependent protein binding
Binding to a protein upon poly-ubiquitination formed by linkages between lysine residues at position 48 in the target protein.
Identifier: GO:0036435
Parent terms: is a polyubiquitin modification-dependent protein binding
